GOBP_CYTOKINE_MEDIATED_SIGNALING_PATHWAY
Mus musculus, MSigDB 2026.2.Mm, GO biological process

cytokine-mediated signaling pathway

Exact source: GO:0019221

Members (563):
Acbd7, Ackr1, Ackr2, Ackr3, Ackr4, Acsl1, Actn4, Adam10, Adam17, Adar, Adipoq, Adipor1, Adipor2, Aim2, Akt1, Angpt1, Anxa4, Apoa1, Appl1, Appl2, Arg1, Arrb2, Axl, Bad, Bbs2,
Bbs4, Birc2, Birc7, C1qtnf4, Cactin, Card14, Casp1, Casp3, Casp4, Cav1, Ccdc3, Ccl1, Ccl11, Ccl12, Ccl19, Ccl2, Ccl21a, Ccl21b, Ccl22, Ccl24, Ccl25, Ccl26, Ccl3, Ccl4, Ccl5,
Ccl6, Ccl7, Ccl8, Ccl9, Ccr1, Ccr10, Ccr1l1, Ccr2, Ccr3, Ccr4, Ccr5, Ccr6, Ccr7, Ccr8, Ccr9, Ccrl2, Cd24a, Cd300lf, Cd4, Cd40, Cd44, Cd7, Cd70, Cd74, Cd83,
Cdc37, Cdip1, Cdk5r1, Ceacam1, Cebpa, Chuk, Cib1, Ciita, Cish, Clcf1, Cldn18, Cnot7, Cnot9, Cntf, Cntfr, Commd7, Cpne1, Cr2, Crebrf, Crlf1, Crlf2, Csf1, Csf1r, Csf2, Csf2ra,
Csf2rb, Csf2rb2, Csf3, Csf3r, Csnk2b, Ctf1, Ctr9, Cul3, Cul4a, Cul5, Cx3cl1, Cx3cr1, Cxcl10, Cxcl12, Cxcl13, Cxcl17, Cxcl5, Cxcl9, Cxcr1, Cxcr2, Cxcr3, Cxcr4, Cxcr5, Cxcr6, Cyld,
Dab2ip, Dcst1, Ddb1, Dicer1, Dnaja3, Dok1, Duox1, Duox2, Ebi3, Ecm1, Eda, Eda2r, Edar, Edn1, Edn2, Eed, Egr1, Eif4e2, Entrep1, Epg5, Epo, Epor, Ereg, Ext1, Ezr,
F2rl1, F3, Fadd, Fas, Fbxo21, Fcer1g, Fer, Fkbp1a, Flt3, Fosl1, Foxc1, Foxo3, Fzd4, Gab1, Gas6, Gfi1, Ghr, Gigyf2, Gm13271, Gm13275, Gm13276, Gm13283, Gnai1, Gpr108, Gpr182,
Gpr25, Gpr35, Gpr75, Gps2, Grem2, Gsdmd, Gusb, H2bc21, Hax1, Hcls1, Hdac4, Hif1a, Hipk1, Hpx, Hspa1a, Hspa1b, Ifih1, Ifitm1, Ifitm2, Ifitm3, Ifitm6, Ifitm7, Ifna1, Ifna11, Ifna12,
Ifna13, Ifna14, Ifna15, Ifna16, Ifna2, Ifna4, Ifna5, Ifna6, Ifna7, Ifna9, Ifnab, Ifnar1, Ifnar2, Ifnb1, Ifne, Ifng, Ifngr1, Ifngr2, Ifnk, Ifnlr1, Igtp, Iigp1, Ikbkb, Ikbke, Ikbkg,
Il10, Il10ra, Il10rb, Il11, Il11ra1, Il11ra2, Il12a, Il12b, Il12rb1, Il12rb2, Il13, Il13ra1, Il13ra2, Il15, Il15ra, Il16, Il17a, Il17f, Il17ra, Il17rb, Il17rc, Il17rd, Il17re, Il18, Il18r1,
Il18rap, Il19, Il1a, Il1b, Il1f10, Il1r1, Il1r2, Il1rap, Il1rapl2, Il1rl1, Il1rl2, Il1rn, Il2, Il20ra, Il20rb, Il21r, Il22ra1, Il22ra2, Il23a, Il23r, Il27ra, Il2ra, Il2rb, Il2rg, Il3,
Il31, Il31ra, Il33, Il34, Il36a, Il36b, Il36g, Il36rn, Il3ra, Il4, Il4ra, Il5, Il5ra, Il6, Il6ra, Il6st, Il7, Il7r, Il9, Il9r, Ilk, Inhba, Irak1, Irak2, Irak3,
Irak4, Irf1, Irf3, Irf5, Irf7, Irgm1, Irgm2, Irs1, Isg15, Itch, Jagn1, Jak1, Jak2, Jak3, Jmjd8, Kit, Klf6, Kras, Krt18, Krt8, Laptm5, Lep, Lepr, Lifr, Lilra5,
Lilra6, Lims1, Lsm14a, Ly96, Lyn, Map3k7, Mapk1, Mapk14, Mapk3, Mas1, Mavs, Mcemp1, Med1, Mettl3, Mir301, Mkks, Mmp12, Mmp8, Morc3, Mpl, Mrgpra2a, Mrgpra3, Mrgpra4, Mrgpra9, Mrgprb1,
Mrgprb2, Mrgprb3, Mrgprb4, Mrgprb5, Mrgprb8, Mrgprx1, Mrgprx2, Muc19, Mul1, Myd88, Naip1, Naip2, Naip5, Naip6, Nek7, Nfkb1, Nfkbia, Nfkbiz, Nkiras1, Nkiras2, Nlrc5, Nlrp3, Nlrp6, Nol3, Notch1,
Nr1h4, Nr2c2, Nrdc, Nsmaf, Numbl, Nup85, Oas1a, Oas1c, Oas1d, Oas1e, Oas1f, Oas1h, Oas2, Oas3, Oasl1, Oasl2, Osm, Osmr, Otop1, Otud4, Otulin, Oxsr1, P3r3urf, Padi2, Pafah1b1,
Palm3, Parp14, Parp9, Pdgfb, Peli3, Pf4, Pias3, Pias4, Pik3c3, Pik3ca, Pik3r1, Pira12, Pira13, Pira2, Pirb, Plcb1, Plvap, Pparg, Ppp2cb, Prkaa2, Prkaca, Prkn, Prl, Prlr, Prmt2,
Ptk2b, Ptpn11, Ptpn2, Ptpn6, Ptprc, Ptprf, Pycard, Rabgef1, Rack1, Raf1, Rbck1, Rbm15, Rbm47, Rbx1, Rela, Rffl, Ripk1, Ripk2, Rnf113a1, Rnf113a2, Rnf185, Rnf220, Rnf31, Rnf7, Robo1,
Rps6ka4, Rps6ka5, Rraga, Samhd1, Sectm1a, Sectm1b, Sh2b2, Sh2b3, Sharpin, Sigirr, Sin3a, Sirt1, Slc1a1, Slc27a1, Slit2, Slit3, Smad4, Smim30, Socs1, Socs2, Socs3, Socs4, Socs5, Sorl1, Spata2,
Sphk1, Spi1, Src, Srsf1, St18, Stap1, Stat1, Stat2, Stat3, Stat4, Stat5a, Stat5b, Stat6, Sting1, Stk39, Syk, Tank, Tax1bp1, Tbk1, Tff2, Thpo, Ticam2, Tifa, Tjp2, Tmc8,
Tmsb4x, Tnf, Tnfrsf11a, Tnfrsf11b, Tnfrsf13c, Tnfrsf17, Tnfrsf18, Tnfrsf19, Tnfrsf1a, Tnfrsf1b, Tnfrsf4, Tnfsf11, Tnfsf13b, Tnfsf18, Tnip2, Tollip, Tradd, Traf1, Traf2, Traf3, Traf3ip2, Traf5, Traf6, Traip, Trbv13-2,
Trem2, Trex1, Trim27, Trim32, Trim41, Trim44, Trim56, Trim6, Trim65, Trp53, Tslp, Ttll12, Tut4, Txk, Txndc17, Tyk2, Ube2k, Ubr4, Ugcg, Umod, Usp18, Usp25, Usp27x, Usp29, Usp7,
Vrk2, Wbp1l, Wnk1, Wnt5a, Xcl1, Xcr1, Xiap, Yap1, Ythdf2, Ythdf3, Zbp1, Zc3h15, Zswim8
